Disease: severe phosphoribosylpyrophosphate synthetase superactivity
Species: Homo sapiens
Database: GenCC gene-disease validity submissions
Identifier: MONDO:0018464

Genes (1):
- PRPS1 (phosphoribosyl pyrophosphate synthetase 1): supportive (x-linked, Orphanet) PMID:20301734
